Organism: Homo sapiens
Source: miEAA, GO Annotations indirect mature

microRNAs (296):
hsa-miR-26a-5p, hsa-miR-4516, hsa-miR-4480, hsa-miR-513a-3p, hsa-miR-548p, hsa-miR-2392, hsa-miR-4746-3p, hsa-miR-766-5p, hsa-miR-193a-3p, hsa-miR-590-3p, hsa-miR-4693-5p, hsa-miR-548t-3p, hsa-miR-224-3p, hsa-let-7i-5p, hsa-miR-6770-5p, hsa-miR-8062, hsa-miR-6769b-5p, hsa-miR-4789-5p, hsa-miR-5002-3p, hsa-miR-3192-5p, hsa-miR-3121-3p, hsa-miR-34b-3p, hsa-miR-3681-3p, hsa-miR-5582-3p, hsa-miR-340-3p,
hsa-miR-1265, hsa-miR-6766-5p, hsa-miR-490-5p, hsa-miR-4330, hsa-miR-558, hsa-miR-4776-3p, hsa-miR-30a-5p, hsa-miR-17-3p, hsa-miR-4728-3p, hsa-miR-30b-5p, hsa-miR-216a-3p, hsa-miR-548k, hsa-miR-3689c, hsa-miR-6821-3p, hsa-miR-92a-2-5p, hsa-miR-378a-3p, hsa-miR-155-5p, hsa-miR-6790-5p, hsa-miR-1233-5p, hsa-miR-3941, hsa-miR-545-5p, hsa-miR-654-5p, hsa-miR-4652-3p, hsa-miR-6808-5p, hsa-miR-640,
hsa-miR-149-3p, hsa-miR-4495, hsa-miR-455-3p, hsa-miR-4510, hsa-miR-98-5p, hsa-miR-6753-5p, hsa-miR-1277-5p, hsa-miR-3163, hsa-miR-5187-5p, hsa-miR-26b-5p, hsa-miR-203a-3p, hsa-miR-5680, hsa-miR-6079, hsa-miR-4537, hsa-miR-661, hsa-miR-603, hsa-miR-7106-5p, hsa-miR-3943, hsa-let-7e-5p, hsa-miR-6825-5p, hsa-miR-1260b, hsa-miR-3915, hsa-let-7f-5p, hsa-miR-1910-3p, hsa-miR-1-3p,
hsa-miR-6868-3p, hsa-miR-583, hsa-miR-548o-3p, hsa-miR-1276, hsa-miR-548ap-3p, hsa-miR-4731-3p, hsa-miR-92a-3p, hsa-miR-6790-3p, hsa-miR-3126-5p, hsa-miR-338-3p, hsa-miR-4648, hsa-miR-5011-5p, hsa-let-7g-5p, hsa-miR-6499-3p, hsa-miR-30a-3p, hsa-miR-4318, hsa-miR-1278, hsa-miR-4465, hsa-miR-548ah-5p, hsa-miR-934, hsa-miR-6127, hsa-miR-4715-3p, hsa-miR-3136-5p, hsa-miR-17-5p, hsa-miR-5703,
hsa-miR-1229-3p, hsa-miR-30b-3p, hsa-miR-374c-3p, hsa-miR-6856-5p, hsa-miR-519d-3p, hsa-miR-190a-3p, hsa-miR-4434, hsa-miR-128-3p, hsa-miR-671-5p, hsa-miR-30d-3p, hsa-miR-103a-2-5p, hsa-miR-335-3p, hsa-miR-628-5p, hsa-miR-30e-5p, hsa-miR-3189-5p, hsa-miR-4801, hsa-miR-4789-3p, hsa-miR-1297, hsa-miR-1305, hsa-miR-1206, hsa-miR-4722-5p, hsa-miR-3150b-3p, hsa-let-7a-5p, hsa-miR-1255b-5p, hsa-miR-944,
hsa-miR-134-3p, hsa-miR-27a-3p, hsa-miR-513c-3p, hsa-miR-4658, hsa-miR-4737, hsa-miR-6785-5p, hsa-miR-383-3p, hsa-miR-615-3p, hsa-miR-511-3p, hsa-miR-4654, hsa-miR-6873-5p, hsa-miR-1343-5p, hsa-miR-30c-5p, hsa-miR-20a-5p, hsa-miR-6133, hsa-miR-3133, hsa-miR-6744-5p, hsa-miR-4458, hsa-miR-1252-3p, hsa-miR-4310, hsa-miR-6734-3p, hsa-miR-5007-3p, hsa-miR-503-3p, hsa-miR-202-3p, hsa-miR-541-3p,
hsa-miR-362-3p, hsa-miR-1827, hsa-miR-3064-3p, hsa-miR-6853-3p, hsa-miR-425-5p, hsa-miR-7114-5p, hsa-miR-491-5p, hsa-miR-26b-3p, hsa-miR-1179, hsa-miR-6077, hsa-miR-877-3p, hsa-miR-675-5p, hsa-miR-548bb-3p, hsa-miR-5697, hsa-miR-548ac, hsa-miR-1294, hsa-miR-3166, hsa-miR-7157-5p, hsa-miR-30d-5p, hsa-miR-5585-3p, hsa-let-7c-5p, hsa-miR-7844-5p, hsa-miR-3157-5p, hsa-miR-5001-3p, hsa-miR-5692a,
hsa-miR-6799-5p, hsa-miR-7977, hsa-miR-22-5p, hsa-miR-3609, hsa-miR-6068, hsa-miR-548az-5p, hsa-miR-6875-5p, hsa-miR-3662, hsa-miR-548av-5p, hsa-miR-6756-5p, hsa-miR-607, hsa-miR-5683, hsa-miR-423-5p, hsa-miR-4650-3p, hsa-miR-320a-3p, hsa-miR-8054, hsa-miR-6780a-5p, hsa-miR-302c-5p, hsa-miR-4500, hsa-miR-30e-3p, hsa-miR-4284, hsa-miR-4796-3p, hsa-miR-1324, hsa-miR-548z, hsa-miR-8485,
hsa-miR-6758-5p, hsa-miR-181b-5p, hsa-miR-4784, hsa-miR-3182, hsa-miR-6893-5p, hsa-miR-33a-3p, hsa-miR-6759-3p, hsa-miR-493-3p, hsa-miR-4439, hsa-miR-375-3p, hsa-miR-4769-5p, hsa-miR-22-3p, hsa-miR-3150a-3p, hsa-miR-381-5p, hsa-miR-3973, hsa-miR-651-3p, hsa-miR-24-3p, hsa-miR-6763-5p, hsa-miR-891a-3p, hsa-miR-943, hsa-miR-1323, hsa-miR-6083, hsa-miR-4639-5p, hsa-miR-6779-5p, hsa-miR-4466,
hsa-miR-106b-5p, hsa-miR-3689a-3p, hsa-miR-2681-3p, hsa-miR-6130, hsa-miR-548aa, hsa-miR-6823-5p, hsa-miR-548d-3p, hsa-miR-2053, hsa-miR-7151-5p, hsa-miR-3606-3p, hsa-miR-6834-5p, hsa-miR-378a-5p, hsa-miR-1225-5p, hsa-miR-361-5p, hsa-miR-526b-3p, hsa-miR-1273h-5p, hsa-miR-8079, hsa-miR-3659, hsa-miR-6828-5p, hsa-miR-6740-3p, hsa-miR-586, hsa-let-7b-5p, hsa-miR-200c-3p, hsa-miR-601, hsa-miR-548h-3p,
hsa-miR-4323, hsa-miR-939-5p, hsa-miR-186-5p, hsa-miR-93-5p, hsa-miR-153-5p, hsa-miR-4728-5p, hsa-miR-3928-3p, hsa-miR-498-5p, hsa-miR-5584-5p, hsa-let-7d-5p, hsa-miR-3689b-3p, hsa-miR-4768-3p, hsa-miR-20b-5p, hsa-miR-6728-5p, hsa-miR-4280, hsa-miR-574-5p, hsa-miR-1229-5p, hsa-miR-6129, hsa-miR-2681-5p, hsa-miR-765, hsa-miR-3175, hsa-miR-6883-5p, hsa-miR-193b-3p, hsa-miR-484, hsa-miR-3127-5p,
hsa-miR-6516-5p, hsa-miR-329-3p, hsa-miR-6778-5p, hsa-miR-522-3p, hsa-miR-1245a, hsa-miR-1255a, hsa-miR-6513-3p, hsa-miR-106a-5p, hsa-miR-27b-5p, hsa-miR-6511a-5p, hsa-miR-4649-3p, hsa-miR-548t-5p, hsa-miR-6892-3p, hsa-miR-6769a-3p, hsa-miR-410-3p, hsa-miR-5693, hsa-miR-4681, hsa-miR-892a, hsa-miR-940, hsa-miR-3667-3p, hsa-miR-4311

microRNA set: Golgi reassembly (GO:0090168)
